Organism: Homo sapiens
Source: ChEA3 tissue library, innate immunity
Content: genes co-expressed with the factor in samples of this tissue

Co-expressed genes (300):
OTULIN, NCOA3, ZNF655, MOB1A, TRAPPC11, IKZF1, PIK3CG, NIN, SETX, SCAF11, ITCH, ZNF805, TRAPPC8, TRMT2B, ATP11B, VTI1A, MIS18BP1, SFT2D2, MTMR10, ZNF852, MBNL1, ZSCAN25, PARP4, LIMD1, KDM5A,
NCKAP1L, TEP1, RELCH, ZBTB33, UTRN, LONP2, BIRC6, ELF1, ZNF800, TPP2, ACAP2, RAB11FIP1, MRE11, ZMYM6, ZNF808, ZNF124, ADAT1, WAPL, DOCK2, ARFGEF2, LCP1, UBR2, DOCK11, CEP192, SPG11,
UHMK1, TM9SF2, GRK3, NUFIP2, OFD1, RBL1, FAM13B, VPS54, ATP6V0A2, BLTP2, MCPH1, PSTK, SLC7A6, CPT1A, TRAPPC10, BTAF1, ANKRD44, AP4E1, ZNF551, ZNF761, AFF1, EIF2AK4, MAN1A1, WDR7, CMTM6,
CDC40, ATE1, IDE, SEPSECS, MAP3K1, ATP10D, CD46, PTBP3, XPO4, CNOT6L, HACD2, ANTXRL, DOCK8, AQR, QTRT2, PTPRC, SYK, AFTPH, ZNF317, AL109923.1, LNPEP, MAP2K6, BNIP2, ERAP1, CNOT1,
POLK, ZNF589, COPB1, HNRNPA1P49, DPP8, MCM9, CARMIL2, PLEKHA2, TRIM52, ATR, KCTD18, EXOG, MTRR, NBPF10, METTL25, PAFAH2, VCPIP1, EFCAB14, SLC9A7, TBCK, RNPC3, EMB, PTER, FAABTP, IRAK4,
GIT2, ZNF100, PIK3R4, ZNF789, INTS8, HEATR5B, TYW3, ACTR3, NSL1, SLC25A30, DMXL1, ZFAND4, CHUK, IQGAP1, ADCY7, PRKCB, USP15, SYNE3, ZNF528, RP11-244H3.4, PIK3CD, SPOPL, RP11-225N10.3, IKBKB, ZNF689,
PTPRE, FAM217A, ALPK1, SP3, TRGV1, FCHSD2, PLCL2, MTMR12, TRAM1, TACC1, BLTP3B, RSKR, ATAD2B, TSSK4, WDFY4, PDPK2P, OR1R1, AHR, ERMN, AHNAK, PRKD3, USP25, ABHD18, BTBD18, SAMHD1,
NOTCH2, MAP3K2, USP45, MSL2, HPS5, FBXO38, CEP350, KHNYN, TP53TG5, SLC10A7, PRORP, WASHC4, SMG1P3, WASHC5, LSG1, NUP98, CHD1L, EPB41, FBXO33, ZDHHC20, RIC1, MBNL3, PPARA, ITPR1, ZNF680,
ZFC3H1, SIDT1, DHX35, ZFP3, MORC3, SLC30A6, CCDC69, FBXO9, ARHGEF6, ZNF16, NFATC2IP, SLC30A5, KICS2, MBP, FRRS1, RP11-438J1.1, RP11-488L18.4, UVRAG, ATOSA, MR1, CRYBG1, PHACTR2P1, AKAP13, XPNPEP1, UBE2W,
VPS13C, ITPR2, MCTS2, PIBF1, FNTA, ARK2N, INTS6L, STAT6, TGFBR2, TMX2P1, RP3-468K18.6, LRRFIP1, ZNF839, WDR33, INO80, MASP2, DNAJC13, ATM, SRSF7, ABCB10, SNRPGP4, MTMR6, SNX14, MTOR, ABHD15,
CHURC1, SH2B3, B4GALNT2, DOCK10, ZNF184, SNAP23, RPS6KA4, CLCN5, CAPZA1, INIP, INTS6, ZBTB1, POLR1B, RREB1, SMCR8, RHEX, COG2, RP11-632K20.7, CEP120, SF3B1, MYL12A, SGK3, DARS2, REPIN1, THUMPD2,
AF011889.5, ZNF182, FHIP1A, KLF13, RP11-505K9.4, LPP, IRF8, TTC7A, MTDH, XRN2, PPIP5K2, FRYL, TBC1D5, MBNL2, AKAP10, AC092881.1, BMS1P2, ZNF175, RPS20P4, TRIM38, IL18R1, ROCK1, TRIP12, TMEM161B, CD164

Transcription factor: ZNF736 (zinc finger protein 736)
